Organism: Macaca mulatta
Source: Gene Ontology annotations
Aspect: cellular component
Evidence codes: IBA biological aspect of ancestor; IEA electronic annotation; ISS sequence or structural similarity

Genes annotated directly (7):
- ATRAID (all-trans retinoic acid induced differentiation factor): located in, IEA | part of, IEA
- LAMP3: located in, IEA; ISS | is active in, IBA
- MCOLN1 (mucolipin TRP cation channel 1): located in, IEA | is active in, IEA; IBA
- SLC46A3 (solute carrier family 46 member 3): located in, IEA | is active in, IBA; IEA
- UBA1 (ubiquitin like modifier activating enzyme 1): colocalizes with, IEA
- VPS16 (VPS16 core subunit of CORVET and HOPS complexes): located in, IEA | is active in, IEA; IBA
- YWHAH (tyrosine 3-monooxygenase/tryptophan 5-monooxygenase activation protein eta): located in, IEA | is active in, IBA; IEA

Genes annotated directly: located in, IEA (166):
A0A1D5QK65, A0A5F8A6J7, ABCA2, ABCA5, ABCB6, ABCB9, ABCD1, ABCD4, ABHD6, ACP2, ANXA2, ANXA6, AP5M1, ARF1, ARF5, ARF6, ATG16L1, ATG9A, ATP10B, ATP13A2, ATP1A1, ATP1B1, ATP6AP2, ATP6V1G1, BORCS5,
BORCS7, BORCS8, BRI3, CD1B, CD1D, CD63, CDIP1, CEP192, CHMP1B, CHMP2A, CHMP2B, CHMP3, CHMP4A, CHMP4B, CHMP4C, CHMP5, CHMP6, CHMP7, CLCN3, CLN3, CTSD, CUBN, DEPDC5, drb1, FCMR,
FFAR4, FLCN, FNIP1, FNIP2, GAA, GBA1, GLMP, GPR143, GRN, ITFG2, ITM2C, KCNK6, KICS2, LITAF, LITAFD, LOC100428435, LOC100429241, LOC106995642, LOC697670, LOC705588, LRBA, LRRC8A, LRRC8E, M6PR, MAMU-DOB,
MAMU-DQB1, MAMU-F, MAPKAP1, MARCHF1, MARCHF2, MARCHF8, MCOLN2, MEAK7, MFSD12, MIOS, MITF, MLST8, MTOR, MYO7A, NEU1, NEU3, NPC1, OCA2, OCLN, OSBPL10, OSBPL11, OSBPL9, OSTM1, P2RX4, PLA2G4E,
PLEKHM1, PLEKHM2, RAB12, RAB39A, RAB44, RAPGEF6, RMC1, RNF183, RRAGB, RRAGD, SAR1A, SEC13, SEH1L, SIDT2, SLC12A9, SLC15A4, SLC26A11, SLC29A3, SLC2A6, SLC30A10, SLC30A2, SLC30A3, SLC30A4, SLC31A2, SLC35F6,
SLC37A3, SLC38A7, SLC39A14, SLC39A8, SLC3A2, SLC49A4, SORT1, SPAAR, SPAG9, SPNS1, SPPL2A, SPPL2B, SYT7, TAB2, TASL, TFE3, TFEB, TM4SF5, TM9SF1, TMBIM1, TMEM165, TMEM175, TMEM59, TMEM63A, TMEM63B,
TMEM63C, TMEM9, TMEM9B, TRPM7, TSPAN1, UBXN6, VAMP8, VPS11, VPS13A, VPS33B, VPS39, VPS41, VTI1B, WDR24, WDR59, WDR81

Genes annotated directly: is active in, IBA | located in, IEA (28):
- CLCN4 (chloride voltage-gated channel 4)
- CLCN7 (chloride voltage-gated channel 7)
- CLN5
- CTNS
- CYB561A3 (cytochrome b561 family member A3)
- GPR137C (G protein-coupled receptor 137C)
- HPS6
- LAPTM4A
- LMBRD1 (LMBR1 domain containing 1)
- MAMU-DMA (major histocompatibility complex, class II, DM alpha)
- MAMU-DRA (major histocompatibility complex, class II, DR alpha)
- MFSD8 (major facilitator superfamily domain containing 8)
- PIP4P1 (phosphatidylinositol-4,5-bisphosphate 4-phosphatase 1)
- PIP4P2 (phosphatidylinositol-4,5-bisphosphate 4-phosphatase 2)
- POMK (protein O-mannose kinase)
- RNF152 (ring finger protein 152)
- SCARB2 (scavenger receptor class B member 2)
- SLC11A1 (solute carrier family 11 member 1)
- SLC15A3 (solute carrier family 15 member 3)
- SLC48A1 (solute carrier family 48 member 1)
- SLC66A1 (solute carrier family 66 member 1)
- SZT2 (SZT2 subunit of KICSTOR complex)
- TMEM106B (transmembrane protein 106B)
- TMEM79 (transmembrane protein 79)
- TPCN1 (two pore segment channel 1)
- TPCN2 (two pore segment channel 2)
- TRIM23 (tripartite motif containing 23)
- VOPP1 (VOPP1 WW domain binding protein)

Genes annotated directly: located in, IEA | is active in, IBA (18):
- SLC38A9 (solute carrier family 38 member 9)
- RNF13 (ring finger protein 13)
- CD68 (CD68 molecule)
- TM6SF1 (transmembrane 6 superfamily member 1)
- GPR137 (G protein-coupled receptor 137)
- LAPTM5
- LAPTM4B
- MCOLN3 (mucolipin TRP cation channel 3)
- TMEM192 (transmembrane protein 192)
- LAMP2
- MAMU-DRB1 (MHC class II antigen, Mamu-DRB1)
- SLC11A2 (solute carrier family 11 member 2)
- LAMP1
- TECPR1 (tectonin beta-propeller repeat containing 1)
- LAMTOR1
- ARL8A (ADP ribosylation factor like GTPase 8A)
- VAMP7
- GPR137B (G protein-coupled receptor 137B)

Genes annotated directly: located in, IEA | is active in, IEA (17):
ATP6V0D1, DEPTOR, GPR155, LAMTOR2, MFSD1, RAB7A, RHEB, RNF167, RRAGA, RRAGC, SAR1B, SLC17A5, SLC17A9, TBC1D7, TSC2, VPS18, VPS33A

Genes annotated directly: is active in, IEA (17):
LAMTOR4, TLR7, PRMT1, NPRL3, HSPA8, PPT1, SLC45A1, TSC1, NPRL2, LAMTOR3, MROH1, SLC7A11, ATP6V1D, ATP6AP1, RPTOR, ATP6V1E1, SESN2

Genes annotated directly: is active in, IBA (22):
- F7DKI0
- CLCN5 (chloride voltage-gated channel 5)
- ATP6V0D2 (ATPase H+ transporting V0 subunit d2)
- A0A5F8ASX1
- SLC66A1L (solute carrier family 66 member 1 like)
- Mamu-DPA1
- TMEM106A (transmembrane protein 106A)
- F7E5P0
- SPPL2C (signal peptide peptidase like 2C)
- CLCN6 (chloride voltage-gated channel 6)
- TMEM44 (transmembrane protein 44)
- A0A5F8AMA2
- A0A5F8AH81
- ARL8B (ADP ribosylation factor like GTPase 8B)
- ATP6V1A (ATPase H+ transporting V1 subunit A)
- B2M (beta-2-microglobulin)
- LOC106994601
- LAMP5
- MAMU-DPA (major histocompatibility complex, class II, DP alpha)
- MAMU-DOA (major histocompatibility complex, class II, DO alpha)
- HPS4
- LOC114670534 (immunoglobulin lambda-like polypeptide 1)

Shown not to apply (1):
- MCOLN2 : is active in, IBA

Further genes annotated to more specific terms (12):
- AP2A1 (adaptor related protein complex 2 subunit alpha 1)
- AP2A2 (adaptor related protein complex 2 subunit alpha 2)
- AZU1 (azurocidin 1)
- MPEG1 (macrophage expressed 1)
- NKG7 (natural killer cell granule protein 7)
- RAB30 (RAB30, member RAS oncogene family)
- RAB39B (RAB39B, member RAS oncogene family)
- STING1 (stimulator of interferon response cGAMP interactor 1)
- STX17 (syntaxin 17)
- STXBP2 (syntaxin binding protein 2)
- TLR8 (toll like receptor 8)
- TLR9 (toll like receptor 9)

GO term: lysosomal membrane
The lipid bilayer surrounding the lysosome and separating its contents from the cell cytoplasm.
Identifier: GO:0005765
Synonyms: lysosome membrane
Parent terms: is a lytic vacuole membrane; part of lysosome
Child terms with annotated genes: azurophil granule membrane (5); endolysosome membrane (11); lysosomal proton-transporting V-type ATPase complex (5); phagolysosome membrane (1); cytoplasmic side of lysosomal membrane (6); cytolytic granule membrane (4); autolysosome membrane (5); lysosomal HOPS complex (2)
